Organism: Schizosaccharomyces pombe
Source: PomBase single-locus phenotype annotations

Genes whose perturbation gives this phenotype (1):
- res2 (MBF transcription factor complex subunit Res2): res2delta (deletion, transcript expression level) PMID:11781565

Phenotype: increased RNA level during cellular response to hydroxyurea
A cell phenotype observed in the vegetative growth phase of the life cycle in which the amount of RNA measured in a cell during a cellular response to hydroxyurea is higher than normal. Total RNA or a specific RNA may be affected.
Identifier: FYPO:0004191
Synonyms: increased RNA level during cellular response to HU; increased RNA level during cellular response to hydroxyurea during vegetative growth; increased transcript level during cellular response to hydroxyurea
Parent terms: is a increased RNA level during vegetative growth
